Organism: Mus musculus
Source: Mouse Genome Informatics, Mammalian Phenotype annotations of single-gene genotypes

Genes whose perturbation gives this phenotype (6):
- Sav1 (salvador family WW domain containing 1): Sav1<tm1Dlim>/Sav1<tm1Dlim> PMID:18369314
- Neurod1 (neurogenic differentiation 1): Neurod1<tm1Mjts>/Neurod1<tm1Mjts> PMID:9308961
- Myc (Myc proto-oncogene, bHLH transcription factor): Myc<tm1.1Itl>/Myc<tm1.1Itl> PMID:22826434
- Cbfa2t2 (CBFA2/RUNX1 translocation partner 2): Cbfa2t2<tm1Swh>/Cbfa2t2<tm1Swh> PMID:16227606
- Usp22 (ubiquitin specific peptidase 22): Usp22<tm1a(KOMP)Wtsi>/Usp22<tm1a(KOMP)Wtsi> PMID:26431380
- Tcf7l2 (transcription factor 7 like 2, T cell specific, HMG box): Tcf7l2<tm1.1(EGFP/cre)Mrc>/Tcf7l2<tm1.1(EGFP/cre)Mrc> PMID:21383188; Tcf7l2<tm2.2Mrc>/Tcf7l2<tm2.2Mrc> PMID:21383188

Phenotype: abnormal intestinal enteroendocrine cell morphology
any structural anomaly of the various hormone- or neurotransmitter-secreting cells present throughout the mucosa of the intestinal tract
Identifier: MP:0010802
Parent terms: is a abnormal intestinal mucosa morphology; is a abnormal enteroendocrine cell morphology
